GO term: axoneme assembly
Species: Caenorhabditis elegans
Database: Gene Ontology annotations
Description: The assembly and organization of an axoneme, the bundle of microtubules and associated proteins that forms the core of cilia (also called flagella) in eukaryotic cells and is responsible for their movements.
Identifier: GO:0035082
Synonyms: ciliary axoneme assembly; cilium axoneme assembly; flagellar axoneme assembly; flagellum axoneme assembly
Parent terms: is a microtubule bundle formation; is a cellular component assembly; part of cilium assembly
Child terms with annotated genes: sperm axoneme assembly (1); axonemal dynein complex assembly (2)
Aspect: biological process
Evidence codes: IBA biological aspect of ancestor; IMP mutant phenotype

Genes annotated directly (3):
- che-12 (Crescerin-like protein che-12): involved in, IMP PMID:26378256
- gasr-8 (uncharacterized protein): involved in, IBA
- rab-28 (Ras-related protein Rab-28): involved in, IMP PMID:27930654

Further genes annotated to more specific terms (3):
ccep-97, dhc-3, cfap-20
